Organism: Canis lupus familiaris
Source: Gene Ontology annotations
Aspect: biological process
Evidence codes: IEA electronic annotation

Genes annotated directly (3):
- WNT3A (Wnt family member 3A): involved in, IEA
- WNT1 (Wnt family member 1): involved in, IEA
- WNT2 (Wnt family member 2): involved in, IEA

GO term: cell proliferation in midbrain
The multiplication or reproduction of cells, resulting in the expansion of a cell population in the midbrain.
Identifier: GO:0033278
Synonyms: cell proliferation in mesencephalon
Parent terms: is a neural precursor cell proliferation; part of midbrain development
